Organism: Homo sapiens
Source: Human Phenotype Ontology gene annotations

Genes with this phenotype in their diseases (16):
- CASP10 (caspase 10): autoimmune lymphoproliferative syndrome type 2A (OMIM:603909)
- CD19 (CD19 molecule): immunodeficiency, common variable, 2 (OMIM:240500)
- CR2 (complement C3d receptor 2): immunodeficiency, common variable, 2 (OMIM:240500)
- CTNNBL1 (catenin beta like 1): immunodeficiency 99 with hypogammaglobulinemia and autoimmune cytopenias (OMIM:619846, 1/1)
- FAS (Fas cell surface death receptor): autoimmune lymphoproliferative syndrome type 1 (OMIM:601859)
- FASLG (Fas ligand): autoimmune lymphoproliferative syndrome type 1 (OMIM:601859)
- ICOS (inducible T cell costimulator): immunodeficiency, common variable, 2 (OMIM:240500)
- IKZF2 (IKAROS family zinc finger 2): immunodysregulation with variable immunodeficiency and autoimmunity (OMIM:621233, 1/1)
- NRAS (NRAS proto-oncogene, GTPase): autoimmune lymphoproliferative syndrome type 4 (OMIM:614470)
- PRKCD (protein kinase C delta): autoimmune lymphoproliferative syndrome, type III caused by mutation in PRKCD (OMIM:615559, 1/1)
- PTCRA (pre T cell antigen receptor alpha): immunodeficiency 126, susceptibility to (OMIM:620931, 1/1)
- STING1 (stimulator of interferon response cGAMP interactor 1): STING-associated vasculopathy with onset in infancy (OMIM:615934, 3/3)
- SYK (spleen associated tyrosine kinase): immunodeficiency 82 with systemic inflammation (OMIM:619381, 1/6)
- TET2 (tet methylcytosine dioxygenase 2): immunodeficiency 75 (OMIM:619126)
- TNFRSF13B (TNF receptor superfamily member 13B): immunodeficiency, common variable, 2 (OMIM:240500)
- TNFRSF13C (TNF receptor superfamily member 13C): immunodeficiency, common variable, 2 (OMIM:240500)

Phenotype: Follicular hyperplasia
Lymphadenopathy (enlargement of lymph nodes) owing to hyperplasia of follicular (germinal) centers.
Identifier: HP:0002729
Parent terms: is a Lymphadenopathy
